Disease: Usher syndrome type 1
Species: Homo sapiens
Database: Alliance of Genome Resources disease annotations
Description: An Usher syndrome characterized by profound congenital deafness, vestibular dysfunction and early development of retinitis pigmentosa.
Identifier: DOID:0110826
Synonyms: US1; USH1; Usher Syndrome, Type I
Parent terms: is a Usher syndrome
Child terms with annotated genes: Usher syndrome type 1B (1); Usher syndrome type 1C (1); Usher syndrome type 1D (2); Usher syndrome type 1F (1); Usher syndrome type 1G (1)
Evidence codes: IAGP association of genotype and phenotype; IEA electronic annotation

Associated genes (4):
- CIB2 (calcium and integrin binding family member 2): implicated via orthology, IEA based on Cib2 (Mmu)
- ESPN (espin): implicated, IAGP
- MYO7A (myosin VIIA): implicated, IAGP PMID:15592175 | implicated via orthology, IEA based on Myo7a (Mmu), myo7aa (Dre)
- USH1C (USH1 protein network component harmonin): implicated, IAGP PMID:23251578; IAGP PMID:17407589; IAGP PMID:21487335

Further genes annotated to more specific terms (3):
PCDH15, USH1G, CDH23
